# resistance to chemicals: decreased (hygromycin B) (part 2 of 3)

Organism: Saccharomyces cerevisiae S288C
Source: Saccharomyces Genome Database phenotype annotations

Genes whose perturbation gives this phenotype, continued:
- IRS4: null, homozygous diploid, competitive growth PMID:16738548; null, homozygous diploid, systematic mutation set, hygromycin B sensitivity is suppressed by supplementation with 100 mM KCl PMID:22384317
- ISM1: null, systematic mutation set PMID:20043226
- IST3 (U2 snRNP complex subunit IST3): null, homozygous diploid, systematic mutation set, hygromycin B sensitivity is suppressed by supplementation with 500 mM KCl PMID:22384317
- JIP4: null, homozygous diploid, competitive growth PMID:16738548; null, systematic mutation set PMID:21724935
- JJJ3: null, classical genetics, hypersensitive relative to wt PMID:39825589
- KAP120: null, homozygous diploid, systematic mutation set, moderate growth defect PMID:16729036; null, homozygous diploid, systematic mutation set, hygromycin B sensitivity is suppressed by supplementation with 100 mM KCl PMID:22384317
- KAR3: null, classical genetics, increased sensitivity to hygromycin B, a drug that causes ribosomal mRNA miscoding PMID:39841550
- KCS1: null, homozygous diploid, systematic mutation set, strong growth defect PMID:16729036; null, systematic mutation set PMID:21724935; null, homozygous diploid, systematic mutation set, hygromycin B sensitivity is suppressed by supplementation with 100 mM KCl PMID:22384317
- KIN3: null, homozygous diploid, systematic mutation set, moderate growth defect PMID:16729036; null, homozygous diploid, competitive growth PMID:16738548
- KRE1: null, homozygous diploid, systematic mutation set, moderate growth defect PMID:16729036; null, homozygous diploid, competitive growth PMID:16738548
- KRE28: null, homozygous diploid, systematic mutation set, moderate growth defect PMID:16729036; null, systematic mutation set PMID:21724935; null, homozygous diploid, systematic mutation set, hygromycin B sensitivity is not suppressed by supplementation with 500 mM KCl PMID:22384317
- KTR6: unspecified, classical genetics, hypersensitive PMID:9335584
- LAS21: null, homozygous diploid, systematic mutation set, strong growth defect PMID:16729036
- LDB7 (Ldb7p): null, homozygous diploid, systematic mutation set, strong growth defect PMID:16729036; null, homozygous diploid, competitive growth PMID:16738548; null, systematic mutation set PMID:21724935
- LEA1 (U2 snRNP complex subunit LEA1): null, homozygous diploid, systematic mutation set, strong growth defect PMID:16729036; null, systematic mutation set PMID:21724935; null, classical genetics PMID:21810245
- LOA1: null, systematic mutation set PMID:21724935
- LSB3: null, homozygous diploid, systematic mutation set, strong growth defect PMID:16729036; null, homozygous diploid, competitive growth PMID:16738548
- LSM1 (Lsm1p): null, systematic mutation set PMID:21724935
- LST4 (Lst4p): null, homozygous diploid, systematic mutation set, moderate growth defect PMID:16729036; null, homozygous diploid, competitive growth PMID:16738548
- LST7: null, homozygous diploid, systematic mutation set, moderate growth defect PMID:16729036; null, systematic mutation set PMID:21724935
- MAK10: null, homozygous diploid, systematic mutation set, moderate growth defect PMID:16729036; null, homozygous diploid, competitive growth PMID:16738548
- MAK3: null, homozygous diploid, systematic mutation set, moderate growth defect PMID:16729036; null, homozygous diploid, competitive growth PMID:16738548
- MAP1: null, homozygous diploid, systematic mutation set, moderate growth defect PMID:16729036
- MAY24: null, systematic mutation set PMID:21724935
- MCD4: null, classical genetics PMID:16233801
- MCH5: null, systematic mutation set PMID:21724935
- MCT1: null, systematic mutation set PMID:20043226
- MDM20: null, homozygous diploid, systematic mutation set, moderate growth defect PMID:16729036; null, homozygous diploid, systematic mutation set, hygromycin B sensitivity is suppressed by supplementation with 100 mM KCl PMID:22384317
- MDM34: null, systematic mutation set PMID:21724935
- MDR1: null, homozygous diploid, systematic mutation set, moderate growth defect PMID:16729036
- MDY2: null, classical genetics PMID:21619481
- MED1: null, homozygous diploid, systematic mutation set, strong growth defect PMID:16729036; null, homozygous diploid, competitive growth PMID:16738548; null, systematic mutation set PMID:21724935
- MED2: null, systematic mutation set PMID:21724935
- MEH1: null, classical genetics PMID:15885099; null, homozygous diploid, systematic mutation set, strong growth defect PMID:16729036; null, homozygous diploid, competitive growth PMID:16738548; 1 more
- MET22: null, homozygous diploid, systematic mutation set, strong growth defect PMID:16729036; null, homozygous diploid, competitive growth PMID:16738548; null, homozygous diploid, systematic mutation set, hygromycin B sensitivity is suppressed by supplementation with 500 mM KCl PMID:22384317
- MET5: unspecified, classical genetics, hypersensitive PMID:9335584
- MFA2: null, systematic mutation set PMID:21724935
- MIG1: null, homozygous diploid PMID:15126631
- MNL2: null, homozygous diploid, systematic mutation set, strong growth defect PMID:16729036; null, homozygous diploid, competitive growth PMID:16738548
- MNN1: unspecified, classical genetics PMID:7877969
- MNN10: unspecified, classical genetics PMID:2014241; unspecified, classical genetics PMID:7877969; null, systematic mutation set PMID:21724935
- MNN2 (alpha-1,2-mannosyltransferase MNN2): unspecified, classical genetics PMID:7877969; null, homozygous diploid, systematic mutation set, strong growth defect PMID:16729036; null, homozygous diploid, competitive growth PMID:16738548
- MNN9: unspecified, classical genetics PMID:2014241; unspecified, classical genetics PMID:7877969
- MOG1: null, classical genetics PMID:21810245
- MON1: null, homozygous diploid, systematic mutation set, hygromycin B sensitivity is suppressed by supplementation with 500 mM KCl PMID:22384317
- MON2: null, homozygous diploid, systematic mutation set, hygromycin B sensitivity is suppressed by supplementation with 100 mM KCl PMID:22384317
- MRE11: null, systematic mutation set PMID:21724935
- MRP51 (mitochondrial 37S ribosomal protein bS1m MRP51): null, systematic mutation set PMID:20043226
- MRPL15: null, systematic mutation set PMID:20043226
- MRPL27: null, homozygous diploid, systematic mutation set, moderate growth defect PMID:16729036
- MRPL51: null, systematic mutation set PMID:21724935
- MRS2 (Mrs2p): null, systematic mutation set PMID:21724935
- MRT4: null, systematic mutation set PMID:21724935
- MSN1 (Msn1p): unspecified, classical genetics, hypersensitive PMID:9335584
- MSN5: null, homozygous diploid, systematic mutation set, moderate growth defect PMID:16729036
- MSY1: null, systematic mutation set PMID:20043226; null, systematic mutation set PMID:21724935
- MTC1: null, homozygous diploid, competitive growth PMID:16738548
- MTC4: null, systematic mutation set PMID:21724935
- NAM2: null, systematic mutation set PMID:20043226; null, systematic mutation set PMID:21724935
- NAT3: null, homozygous diploid, systematic mutation set, moderate growth defect PMID:16729036; null, homozygous diploid, systematic mutation set, hygromycin B sensitivity is suppressed by supplementation with 100 mM KCl PMID:22384317
- NBP2: null, homozygous diploid, systematic mutation set, strong growth defect PMID:16729036; null, homozygous diploid, competitive growth PMID:16738548; null, homozygous diploid, systematic mutation set, hygromycin B sensitivity is suppressed by supplementation with 100 mM KCl PMID:22384317
- NCS2: null, homozygous diploid, systematic mutation set, hygromycin B sensitivity is suppressed by supplementation with 500 mM KCl PMID:22384317
- NCS6: null, homozygous diploid, systematic mutation set, moderate growth defect PMID:16729036; null, homozygous diploid, systematic mutation set, hygromycin B sensitivity is suppressed by supplementation with 100 mM KCl PMID:22384317
- NGG1: null, systematic mutation set PMID:21724935
- NHX1: null, homozygous diploid, competitive growth PMID:16738548; null, classical genetics PMID:17588950; null, systematic mutation set PMID:21724935; 2 more
- NOT5: null, homozygous diploid, systematic mutation set, hygromycin B sensitivity is not suppressed by supplementation with 500 mM KCl PMID:22384317
- NPA3: reduction of function, classical genetics, reduced growth relative to wt at 10 μg/ml hygromycin, and absence of growth at 20 μg/ml, and protein PMID:38431777; reduction of function, classical genetics, reduced growth relative to wt at 20 μg/ml hygromycin, and absence of growth at 40 μg/ml, and protein PMID:38431777; reduction of function, classical genetics, reduced growth relative to wt at 40 and 50 μg/ml hygromycin, and can be suppressed by overexpression PMID:38431777
- NPL3 (mRNA-binding protein NPL3): null, homozygous diploid, systematic mutation set, moderate growth defect PMID:16729036; null, systematic mutation set PMID:21724935
- NPL4: conditional, classical genetics, semi-permissive temperature (30°C) PMID:23358411
- NPL6: null, systematic mutation set PMID:21724935
- NPT1: null, homozygous diploid, systematic mutation set, strong growth defect PMID:16729036; null, systematic mutation set PMID:21724935
- NQM1: null, systematic mutation set PMID:20043226
- NUP133: null, homozygous diploid, systematic mutation set, hygromycin B sensitivity is not suppressed by supplementation with 500 mM KCl PMID:22384317
- NUP170: null, homozygous diploid, systematic mutation set, moderate growth defect PMID:16729036
- OAR1: null, systematic mutation set PMID:21724935
- OPI8: null, homozygous diploid, competitive growth PMID:16738548
- OPI9 (Dubious open reading frame; unlikely to encode a functional protein, based on available experimental and comparative sequence data; partially overlaps the verified ORF VRP1/YLR337C): null, homozygous diploid, systematic mutation set, strong growth defect PMID:16729036; null, classical genetics PMID:21810245
- OPT1: null, classical genetics, mild sensitivity PMID:19767828
- OPT2: null, classical genetics PMID:19767828; null, systematic mutation set PMID:21724935
- ORM2: null, systematic mutation set PMID:21724935
- OST3: null, homozygous diploid, systematic mutation set, strong growth defect PMID:16729036; null, homozygous diploid, competitive growth PMID:16738548; null, systematic mutation set PMID:21724935; 1 more
- OST6: null, homozygous diploid, systematic mutation set, moderate growth defect PMID:16729036; null, homozygous diploid, competitive growth PMID:16738548; null, classical genetics, growth in the presence of hygromycin B is impaired PMID:28598353
- PAC10: null, homozygous diploid, systematic mutation set, moderate growth defect PMID:16729036; null, homozygous diploid, competitive growth PMID:16738548
- PAF1 (Paf1p): null, classical genetics PMID:12395202; null, homozygous diploid, systematic mutation set, strong growth defect PMID:16729036; null, systematic mutation set PMID:20043226; 1 more
- PAP2: null, systematic mutation set PMID:21724935
- PAT1: null, homozygous diploid, systematic mutation set, strong growth defect PMID:16729036
- PCP1: null, homozygous diploid, systematic mutation set, moderate growth defect PMID:16729036
- PDE2 (3',5'-cyclic-nucleotide phosphodiesterase PDE2): null, homozygous diploid, competitive growth PMID:16738548
- PEF1: null, homozygous diploid, systematic mutation set, moderate growth defect PMID:16729036; null, homozygous diploid, competitive growth PMID:16738548
- PEP12 (SNAP receptor PEP12): null, homozygous diploid, systematic mutation set, strong growth defect PMID:16729036; null, homozygous diploid, competitive growth PMID:16738548; null, systematic mutation set PMID:21724935; 1 more
- PEP3: null, classical genetics PMID:10905355; null, systematic mutation set PMID:21724935; null, homozygous diploid, systematic mutation set, hygromycin B sensitivity is not suppressed by supplementation with 500 mM KCl PMID:22384317
- PEP5: null, systematic mutation set PMID:21724935; null, homozygous diploid, systematic mutation set, hygromycin B sensitivity is suppressed by supplementation with 100 mM KCl PMID:22384317
- PEP7: null, homozygous diploid, competitive growth PMID:16738548; null, systematic mutation set PMID:21724935; null, homozygous diploid, systematic mutation set, hygromycin B sensitivity is suppressed by supplementation with 500 mM KCl PMID:22384317
- PEP8: null, homozygous diploid, competitive growth PMID:16738548; null, systematic mutation set PMID:21724935
- PER1: null, homozygous diploid, systematic mutation set, strong growth defect PMID:16729036; null, homozygous diploid, systematic mutation set, hygromycin B sensitivity is suppressed by supplementation with 500 mM KCl PMID:22384317
- PET100: null, systematic mutation set PMID:20043226
- PHM8: null, classical genetics PMID:21810245
- PHO2: null, homozygous diploid, systematic mutation set, strong growth defect PMID:16729036
- PHO80: null, homozygous diploid, competitive growth PMID:16738548; null, homozygous diploid, systematic mutation set, hygromycin B sensitivity is not suppressed by supplementation with 500 mM KCl PMID:22384317
- PHO85: null, homozygous diploid, systematic mutation set, strong growth defect PMID:16729036; null, systematic mutation set PMID:21724935
- PHO86: null, homozygous diploid, systematic mutation set, moderate growth defect PMID:16729036; null, systematic mutation set PMID:21724935
- PIF1: null, systematic mutation set PMID:21724935
- PIG1: null, systematic mutation set PMID:21724935
- PIN4: null, homozygous diploid, systematic mutation set, strong growth defect PMID:16729036; null, homozygous diploid, competitive growth PMID:16738548
- PLC1: null, homozygous diploid, systematic mutation set, strong growth defect PMID:16729036; null, homozygous diploid, systematic mutation set, hygromycin B sensitivity is not suppressed by supplementation with 500 mM KCl PMID:22384317
- PMP3: null, homozygous diploid, systematic mutation set, strong growth defect PMID:16729036; null, homozygous diploid, competitive growth PMID:16738548; null, homozygous diploid, systematic mutation set, hygromycin B sensitivity is not suppressed by supplementation with 500 mM KCl PMID:22384317; 1 more
- PMR1: null, classical genetics PMID:10361284
- PMT1: null, homozygous diploid, competitive growth PMID:16738548
- PMT2: null, homozygous diploid, competitive growth PMID:16738548
- POL32: null, homozygous diploid, systematic mutation set, hygromycin B sensitivity is not suppressed by supplementation with 500 mM KCl PMID:22384317
- POP2: null, homozygous diploid, systematic mutation set, moderate growth defect PMID:16729036
- PPZ1: null, homozygous diploid, competitive growth PMID:16738548
- PRO2: null, homozygous diploid, competitive growth PMID:16738548
- PRR1: null, homozygous diploid, systematic mutation set, moderate growth defect PMID:16729036; null, homozygous diploid, competitive growth PMID:16738548
- PTC1: null, homozygous diploid, systematic mutation set, strong growth defect PMID:16729036; null, systematic mutation set PMID:21724935; null, homozygous diploid, systematic mutation set, hygromycin B sensitivity is not suppressed by supplementation with 500 mM KCl PMID:22384317
- RAD50: null, systematic mutation set PMID:21724935; null, homozygous diploid, systematic mutation set, hygromycin B sensitivity is not suppressed by supplementation with 500 mM KCl PMID:22384317
- RAD6 (E2 ubiquitin-conjugating protein RAD6): null, homozygous diploid, systematic mutation set, moderate growth defect PMID:16729036; null, homozygous diploid, systematic mutation set, hygromycin B sensitivity is suppressed by supplementation with 100 mM KCl PMID:22384317
- RAI1: null, homozygous diploid, systematic mutation set, moderate growth defect PMID:16729036
- RAM1: null, homozygous diploid, systematic mutation set, strong growth defect PMID:16729036; null, systematic mutation set PMID:21724935; null, homozygous diploid, systematic mutation set, hygromycin B sensitivity is suppressed by supplementation with 100 mM KCl PMID:22384317
- RCK2: null, systematic mutation set PMID:21724935
- RCY1: null, homozygous diploid, systematic mutation set, strong growth defect PMID:16729036; null, homozygous diploid, competitive growth PMID:16738548; null, systematic mutation set PMID:21724935
- RED1: null, systematic mutation set PMID:21724935
- REF2: null, homozygous diploid, systematic mutation set, strong growth defect PMID:16729036; null, homozygous diploid, competitive growth PMID:16738548; null, systematic mutation set PMID:21724935; 1 more
- REG1: null, homozygous diploid, competitive growth PMID:16738548; null, systematic mutation set PMID:21724935; null, homozygous diploid, systematic mutation set, hygromycin B sensitivity is suppressed by supplementation with 100 mM KCl PMID:22384317
- REI1: null, homozygous diploid, systematic mutation set, moderate growth defect PMID:16729036
- RER1: null, homozygous diploid, systematic mutation set, moderate growth defect PMID:16729036; null, homozygous diploid, competitive growth PMID:16738548; null, homozygous diploid, systematic mutation set, hygromycin B sensitivity is suppressed by supplementation with 100 mM KCl PMID:22384317
- RER2: reduction of function, classical genetics, reduced temperature (23°C) PMID:9858571
- RGP1: null, homozygous diploid, competitive growth PMID:16738548; null, systematic mutation set PMID:21724935; null, homozygous diploid, systematic mutation set, hygromycin B sensitivity is suppressed by supplementation with 100 mM KCl PMID:22384317
- RIC1: null, homozygous diploid, systematic mutation set, strong growth defect PMID:16729036; null, homozygous diploid, competitive growth PMID:16738548; null, systematic mutation set PMID:21724935; 1 more
- RKR1: null, classical genetics PMID:20835226; null, classical genetics PMID:26055716
- RNH1: unspecified, classical genetics, hypersensitive PMID:9335584
- RNR1: null, systematic mutation set PMID:21724935
- ROT1: null, classical genetics, YPD plus sorbitol (0.6 M) PMID:15470097
- ROT2: null, homozygous diploid, systematic mutation set, strong growth defect PMID:16729036; null, homozygous diploid, competitive growth PMID:16738548; null, homozygous diploid, systematic mutation set, hygromycin B sensitivity is not suppressed by supplementation with 500 mM KCl PMID:22384317; 1 more
- ROX1 (Rox1p): null, classical genetics PMID:21810245
- ROX3: null, homozygous diploid, systematic mutation set, moderate growth defect PMID:16729036; null, homozygous diploid, systematic mutation set, hygromycin B sensitivity is not suppressed by supplementation with 500 mM KCl PMID:22384317
- RPA49: null, systematic mutation set PMID:21724935
- RPB4: null, systematic mutation set PMID:21724935
- RPB9 (DNA-directed RNA polymerase II core subunit RPB9): null, classical genetics PMID:12395202; null, systematic mutation set PMID:21724935; null, homozygous diploid, systematic mutation set, hygromycin B sensitivity is not suppressed by supplementation with 500 mM KCl PMID:22384317
- RPC34: unspecified, classical genetics, hypersensitive PMID:9335584
- RPL12A: null, homozygous diploid, systematic mutation set, moderate growth defect PMID:16729036
- RPL21A: null, homozygous diploid, systematic mutation set, hygromycin B sensitivity is suppressed by supplementation with 100 mM KCl PMID:22384317
- RPL22A: null, systematic mutation set PMID:21724935; null, homozygous diploid, systematic mutation set, hygromycin B sensitivity is suppressed by supplementation with 100 mM KCl PMID:22384317
- RPL27A: null, homozygous diploid, systematic mutation set, moderate growth defect PMID:16729036; null, homozygous diploid, systematic mutation set, hygromycin B sensitivity is suppressed by supplementation with 100 mM KCl PMID:22384317
- RPL31A (60S ribosomal protein eL31 RPL31A): null, systematic mutation set PMID:21724935; null, homozygous diploid, systematic mutation set, hygromycin B sensitivity is not suppressed by supplementation with 500 mM KCl PMID:22384317
- RPL34B: null, homozygous diploid, competitive growth PMID:16738548; null, classical genetics PMID:22000012
- RPL36A: reduction of function, large-scale survey, mutant allele is a precise deletion of the intron PMID:22000012
- RPL39: null, systematic mutation set PMID:21724935
- RPL42A: null, systematic mutation set PMID:21724935
- RPL43A: null, homozygous diploid, systematic mutation set, moderate growth defect PMID:16729036
- RPL6A: null, homozygous diploid, systematic mutation set, moderate growth defect PMID:16729036; null, homozygous diploid, competitive growth PMID:16738548
- RPN4: null, homozygous diploid, systematic mutation set, strong growth defect PMID:16729036; null, homozygous diploid, competitive growth PMID:16738548
- RPP1A: null, homozygous diploid, systematic mutation set, strong growth defect PMID:16729036
- RPP1B: null, homozygous diploid, systematic mutation set, moderate growth defect PMID:16729036; reduction of function, large-scale survey, mutant allele is a precise deletion of the intron PMID:22000012; null, homozygous diploid, systematic mutation set, hygromycin B sensitivity is suppressed by supplementation with 100 mM KCl PMID:22384317
- RPS0B: null, systematic mutation set PMID:21724935
- RPS17A: null, classical genetics PMID:22000012
- RPS2: reduction of function, classical genetics, hygromycin B decreases translational accuracy already compromised by mutation PMID:17545469
- RPS29B: null, classical genetics PMID:22000012
- RPS7A: reduction of function, large-scale survey, mutant allele is a precise deletion of the intron PMID:22000012
- RPS9B: null, classical genetics PMID:22000012
- RRG1 (Rrg1p): null, systematic mutation set PMID:20043226
- RRT2: null, homozygous diploid, systematic mutation set, moderate growth defect PMID:16729036
- RSA1: null, homozygous diploid, systematic mutation set, moderate growth defect PMID:16729036
- RSC1: null, homozygous diploid, systematic mutation set, strong growth defect PMID:16729036; null, homozygous diploid, competitive growth PMID:16738548; null, systematic mutation set PMID:21724935
- RSC2 (Rsc2p): null, systematic mutation set PMID:21724935
- RSM19: null, systematic mutation set PMID:21724935
- RTF1 (RNA polymerase-associated protein): null, classical genetics PMID:12395202; null, systematic mutation set PMID:21724935
- RTG1: null, homozygous diploid, systematic mutation set, hygromycin B sensitivity is suppressed by supplementation with 100 mM KCl PMID:22384317
- RTN1 (Rtn1p): null, homozygous diploid, systematic mutation set, moderate growth defect PMID:16729036; null, homozygous diploid, competitive growth PMID:16738548
- RTR1: null, homozygous diploid, systematic mutation set, moderate growth defect PMID:16729036; null, homozygous diploid, competitive growth PMID:16738548
- RTS1 (protein phosphatase 2A regulatory subunit RTS1): null, homozygous diploid, systematic mutation set, strong growth defect PMID:16729036; null, homozygous diploid, competitive growth PMID:16738548; null, systematic mutation set PMID:21724935; 1 more
- RTT106: null, homozygous diploid, systematic mutation set, strong growth defect PMID:16729036; null, homozygous diploid, competitive growth PMID:16738548; null, systematic mutation set PMID:21724935
- RUD3: null, homozygous diploid, systematic mutation set, strong growth defect PMID:16729036; null, homozygous diploid, competitive growth PMID:16738548; null, systematic mutation set PMID:21724935
- RVS161: null, homozygous diploid, systematic mutation set, strong growth defect PMID:16729036; null, homozygous diploid, systematic mutation set, hygromycin B sensitivity is not suppressed by supplementation with 500 mM KCl PMID:22384317
- RVS167: null, homozygous diploid, systematic mutation set, strong growth defect PMID:16729036; null, systematic mutation set PMID:20043226; null, homozygous diploid, systematic mutation set, hygromycin B sensitivity is not suppressed by supplementation with 500 mM KCl PMID:22384317
- SAC1: null, homozygous diploid, systematic mutation set, strong growth defect PMID:16729036; null, systematic mutation set PMID:20043226; null, homozygous diploid, systematic mutation set, hygromycin B sensitivity is not suppressed by supplementation with 500 mM KCl PMID:22384317
- SAC7: null, homozygous diploid, systematic mutation set, strong growth defect PMID:16729036; null, homozygous diploid, competitive growth PMID:16738548
- SAP155: null, homozygous diploid PMID:15126631; null, homozygous diploid, systematic mutation set, moderate growth defect PMID:16729036; null, systematic mutation set PMID:21724935; 1 more
- SAP185: overexpression, homozygous diploid PMID:15947196
- SAP190: overexpression, homozygous diploid PMID:15947196
- SAP4: overexpression, homozygous diploid PMID:15947196
- SAT4: null, homozygous diploid PMID:15126631; null, homozygous diploid, systematic mutation set, moderate growth defect PMID:16729036; null, homozygous diploid, competitive growth PMID:16738548; 2 more
- SBH2: null, systematic mutation set PMID:20043226
- SCJ1: null, classical genetics PMID:9817751; null, homozygous diploid, systematic mutation set, strong growth defect PMID:16729036; null, homozygous diploid, competitive growth PMID:16738548
- SCP160: null, homozygous diploid, systematic mutation set, strong growth defect PMID:16729036; null, homozygous diploid, competitive growth PMID:16738548; null, systematic mutation set PMID:21724935; 1 more
- SDD4: null, systematic mutation set PMID:20043226
- SEC22: null, homozygous diploid, systematic mutation set, strong growth defect PMID:16729036; null, homozygous diploid, competitive growth PMID:16738548; null, systematic mutation set PMID:21724935; 1 more
- SEC53: unspecified, classical genetics PMID:7877969
- SEC66: null, homozygous diploid, systematic mutation set, strong growth defect PMID:16729036
- SET2: null, homozygous diploid, competitive growth PMID:16738548
- SFP1 (zinc-coordinating transcription factor SFP1): null, homozygous diploid, systematic mutation set, hygromycin B sensitivity is not suppressed by supplementation with 500 mM KCl PMID:22384317
- SGF29: null, systematic mutation set PMID:21724935
- SGT2: null, classical genetics PMID:21619481
- SHE4: null, homozygous diploid, systematic mutation set, strong growth defect PMID:16729036
- SHP1: null, homozygous diploid, systematic mutation set, strong growth defect PMID:16729036; null, systematic mutation set PMID:21724935; null, homozygous diploid, systematic mutation set, hygromycin B sensitivity is not suppressed by supplementation with 500 mM KCl PMID:22384317
- SIN3: null, homozygous diploid, systematic mutation set, hygromycin B sensitivity is suppressed by supplementation with 100 mM KCl PMID:22384317
- SIN4: null, homozygous diploid, systematic mutation set, strong growth defect PMID:16729036; null, homozygous diploid, competitive growth PMID:16738548
- SIR2 (NAD-dependent histone deacetylase SIR2): null, classical genetics PMID:26329457

Parent terms: is a resistance to chemicals: decreased
